Organism: Mus musculus
Source: miEAA, GO Annotations indirect mature

microRNAs (12):
mmu-miR-1195, mmu-miR-1938, mmu-miR-2136, mmu-miR-3062-5p, mmu-miR-3089-5p, mmu-miR-466d-5p, mmu-miR-466i-5p, mmu-miR-466k, mmu-miR-466l-5p, mmu-miR-704, mmu-miR-743a-3p, mmu-miR-743b-3p

microRNA set: single-strand break-containing DNA binding (GO:1990165)
